# Pimecrolimus

Organism: Homo sapiens
Source: DSigDB
Evidence: PubChem bioassay activity

Targets (1):
- ESR1 (estrogen receptor 1): Potency 3.3491 uM; Potency 10.6822 uM; Ratio Potency (uM) 22.5546 uM
